Organism: Homo sapiens
Source: miEAA, GO Annotations indirect mature

microRNAs (1):
hsa-miR-30c-5p

microRNA set: cell-matrix adhesion involved in ameboidal cell migration (GO:0003366)
